Organism: Homo sapiens
Source: KEA3, Cheng.KSIN library
Content: kinase-substrate interactions compiled by Cheng and colleagues

Substrates (5):
NHERF1, CXCR4, PRKCD, MAPK8, LTB4R

Kinase: GRK6 (G protein-coupled receptor kinase 6)
